Organism: Canis lupus familiaris
Source: Gene Ontology annotations
Aspect: molecular function
Evidence codes: IEA electronic annotation

Genes annotated directly (1):
- VIP (vasoactive intestinal peptide): enables, IEA

GO term: type 2 vasoactive intestinal polypeptide receptor binding
Binding to a type 2 vasoactive intestinal polypeptide receptor.
Identifier: GO:0031892
Synonyms: type 3 PACAP receptor binding
Parent terms: is a vasoactive intestinal polypeptide receptor binding
